# Ceroid lipofuscinosis neuronal 5

Organism: Homo sapiens
Source: Enrichr library Rare Diseases GeneRIF ARCHS4 Predictions
Set type: genes associated with a disease
Resource: https://www.ncbi.nlm.nih.gov/gene/about-generif

Genes (200):
ABCD1, ABHD12, ACP2, ACP5, ADA2, ADAP2, ADGRE2, ADORA3, AIF1, AMPD3, AOAH, AP5B1, APOBR, APOE, ASAH1, ATP6V1B2, C1QA, C1QC, C3AR1, C5AR1, CAPG, CCR1, CCR5, CCRL2, CD14,
CD163, CD180, CD4, CD68, CD84, CD86, CEBPB, CH507-9B2.1, CLCN7, CMKLR1, CORO7, CPVL, CREG1, CSF1R, CST3, CTD-2192J16.22, CTSA, CTSB, CTSD, CTSH, CTSL, CTSS, CTSZ, CXCL16, CYB561A3,
CYB5R4, CYBA, CYBB, CYP27A1, CYTH4, DPP7, EMILIN2, FAM20C, FCER1G, FCGR2B, FCGRT, FERMT3, FLVCR2, FOLR2, FPR3, FTH1, FTL, FUCA1, GAA, GBA1, GM2A, GPNMB, GPR137B, GPR84, GPX1,
GRN, GUSB, HCK, HEXA, HEXB, HK3, HLA-DMB, HLA-DRB1, HLA-DRB4, HMOX1, HS3ST2, ICAM1, IFI30, IFNGR2, IGSF6, IRF5, ITGAM, ITGAX, KCNJ5-AS1, KCNK13, KIAA0930, KMO, KYNU, LACC1, LACTB,
LAIR1, LAMP1, LAPTM5, LGALS9, LGMN, LHFPL2, LILRA6, LILRB1, LILRB2, LILRB4, LILRB5, LY86, LY96, M6PR, MAFB, MAN2B1, MCOLN1, MERTK, METRNL, MGAT1, MMP19, MMP9, MS4A4A, MS4A7, MSC,
MSR1, MYO9B, NCF4, NCKAP1L, NFKBIE, NINJ1, NPC2, NPL, NR1H3, NRROS, OSCAR, P2RX4, P2RX7, P2RY6, PIK3AP1, PIK3R5, PILRA, PKD2L1, PLA2G7, PLAUR, PLD3, PLEKHO2, PRSS36, PSAP, PTPRE,
RAB20, RAB7B, RASSF4, RILPL2, RNASE1, RNF130, RP11-295K3.1, SAMHD1, SCPEP1, SEMA6B, SIGLEC1, SIGLEC9, SIRPA, SLAMF8, SLC15A3, SLC26A11, SLC2A6, SLC37A2, SLC43A2, SLC49A3, SLC7A7, SLC8B1, SLCO2B1, SPHK1, SPI1,
SQOR, STAB1, STXBP2, SYK, TBXAS1, TCIRG1, TFEC, TLR2, TM4SF19, TMEM51, TNFRSF14, TNFRSF1B, TNFSF13, TOM1, TPRA1, TREM2, TRPM2, TYMP, TYROBP, UAP1L1, UNC93B1, VAC14, VAV1, VSIG4, ZFYVE26
